glyoxylate reductase (NADPH) activity
Gallus gallus, Gene Ontology annotations

Catalysis of the reaction: glycolate + NADP+ = glyoxylate + NADPH + H+.

Identifier: GO:0030267
Parent terms: is a glyoxylate reductase activity
Aspect: molecular function
Evidence codes: IBA biological aspect of ancestor; IEA electronic annotation

Genes annotated directly (4):
- LOC420807 (uncharacterized LOC420807): enables, IBA
- LOC420808 (probable 2-ketogluconate reductase-like): enables, IBA
- A0A8V0Y4H3: enables, IBA
- GRHPR (glyoxylate and hydroxypyruvate reductase): enables, IBA; IEA
